Organism: Homo sapiens
Source: Harmonizome dataset TargetScan Predicted Conserved microRNA Targets
Set type: microRNA
Association: target gene-microRNA associations predicted using conserved miRNA seed sequences
Measurement: association by computational motif search

Genes (316):
YWHAG, CCDC138, FSAF1, ENPP6, ARMC1, TOP1, TIA1, NME5, FBXO48, SLC17A5, COQ3, TBC1D19, RECQL, CEP135, ADRA1A, EXTL2, TLR10, WTAP, GATA3, FERMT2, HECW2, TMEM94, ATP23, FBXO5, IGFBP1,
ACTC1, TTC13, GRB2, ZNF567, MYH9, E2F3, B4GALT3, TRABD2B, SLC66A1LP, MSR1, TMEM33, HIVEP1, SREK1, FOXN3, CYCS, MYEF2, HRNR, PPP2R5C, PCCB, RIOK3, POT1, NAA30, THAP10, ZNF615, GEMIN5,
CCAR1, NR2F6, DNAJC5, GALNT1, TMX3, TRIP12, PRR23C, FBXW7, HBS1L, WDR45B, MIER1, DMAC2L, ZC3H6, CREB1, TNRC6B, SESTD1, GCLC, SRFBP1, NAV1, CFTR, PLN, ST8SIA4, MMD, MED1, LSM5,
SUPT7L, SLC25A46, USH2A, COX6B1, HP1BP3, ARRDC4, SLU7, TNRC6C, SMC1A, CTNNA1, FBXO22, CBLL1, SMG5, LRRTM2, TENT4B, PRKAG2, BRWD1, BPNT2, MXI1, ZNF652, EBF3, ACAD8, SASS6, ZDHHC7, INTS2,
EPHA7, TIPRL, TDRD5, SYNCRIP, FGF7, PDP2, CCDC82, CDK17, RBM17, RHOQ, KCNMA1, TMPO, ARL10, GIGYF2, PEX13, HNRNPR, LSM14A, CLIP1, TASOR, GNPTAB, HOXA1, GRIP1, MSL2, RALB, ZNF862,
SMAD2, DPY19L4, ST6GALNAC3, CRLF3, NAA11, ZMIZ1, GPATCH8, UBE2D2, SGMS2, USP6, CLYBL, ABCC9, PCDH11Y, SKP1, CMTR2, STMN4, AZIN1, HTR5A, ATAD1, TMEM108, VKORC1L1, NFYB, NUCKS1, VASH2, DENND4C,
MTURN, WWC3, NOTCH1, SCN1B, MED13, EDIL3, CLINT1, HOXA5, KRAS, SCAF1, CMTM4, ENY2, TRIM2, BPTF, SLC30A6, COG5, TENM1, TEF, MN1, TMEM216, COX8A, PLEKHH2, STYX, CHD9, EPN2,
PAK4, ANAPC11, RAD52, FREM1, ZNF639, HDLBP, CLIC4, RUNDC3B, UBE2H, WAPL, YTHDF3, MAPK1IP1L, UXS1, GPR137C, AAK1, CDK5R1, UBR5, CLTC, MAP2K4, RAD21, RWDD4, EPHA5, POU6F1, IQGAP1, HIVEP2,
ZSWIM6, SERBP1, PCBP2, RBM12, STK38, ADGRL2, GAREM1, IMPA1, DPH3, PRR14L, FAM91A1, LOC100505478, UST, LYRM7, CHST11, PAX6, PPP3R1, TGFBR3, CUL5, UBR1, FOXP2, IPO7, SLC6A4, CHMP5, RORA,
DNAJB12, GLIS3, KMT2A, EPC2, RNF24, NMT2, NAB1, FBXO21, HNRNPU, RBFOX3, TTC19, MBNL1, LAMC1, TGFBR1, DNAJB7, CDC27, ZNF317, CD28, ANKRD52, ZFHX4, SPRED1, UBE2QL1, NOVA1, CELF2, CHL1,
HIPK2, KCNK15, NR3C1, RBMS3, RIC1, RPRD1A, PPM1A, RAD9A, YWHAZ, CERT1, GXYLT1, LYPLA2, TET3, KPNA4, FAM117B, ITGAV, ANO5, NSL1, ATP6V0A1, POTEM, SREK1IP1, PBRM1, SPARC, PAPOLG, SAMD8,
ZFP14, NEGR1, KY, ENAH, QKI, MTX3, SSPN, MACC1, SRSF3, ILDR2, RPS6KA6, RIMKLA, DPYSL3, ANKRD12, STRN, LRRC58, ZNF704, HAPLN1, NSD1, CUX1, SMARCA5, ZC3H12B, PURB, AGPAT5, ZNHIT6,
RSBN1, TRIM67, GNA13, SH3TC2, STX3, KPNA1, TMED5, ERBB4, ARK2N, CNOT6, WNK3, ST8SIA3, PHC3, ST8SIA1, CREBRF, PTPRT

Set: hsa-miR-433
microRNA 433. microRNAs (miRNAs) are short (20-24 nt) non-coding RNAs that are involved in post-transcriptional regulation of gene expression in multicellular organisms by affecting both the stability and translation of mRNAs. miRNAs are transcribed by RNA polymerase II as part of capped and polyadenylated primary transcripts (pri-miRNAs) that can be either protein-coding or non-coding. The primary transcript is cleaved by the Drosha ribonuclease III enzyme to produce an approximately 70-nt stem-loop precursor miRNA (pre-miRNA), which is further cleaved by the cytoplasmic Dicer ribonuclease to generate the mature miRNA and antisense miRNA star (miRNA*) products. The mature miRNA is incorporated into a RNA-induced silencing complex (RISC), which recognizes target mRNAs through imperfect base pairing with the miRNA and most commonly results in translational inhibition or destabilization of the target mRNA. The RefSeq represents the predicted microRNA stem-loop. [provided by RefSeq, Sep 2009] (NCBI Entrez Gene Database, 574034)
Link: http://www.targetscan.org/cgi-bin/targetscan/vert_70/targetscan.cgi?mirg=hsa-miR-433
